Organism: Homo sapiens
Source: Harmonizome dataset CCLE Cell Line Gene CNV Profiles
Set type: cell line
Association: gene-cell line associations by copy number variation of gene across cell lines
Measurement: copy number variation by microarray

High copy number (161):
PIR-FIGF, PIR, TYW1, KRT85, MMS22L, MIR2113, KLHL32, POU3F2, FBXL4, COX7A2, LOC100506804, CDC50A, LINC00298, MYO6, SENP6, FILIP1, IMPG1, PMS2P5, STAG3L2, GTF2IRD2, NCF1, SPDYE7P, STAG3L4, PMS2P4, CASTOR2,
RCC1L, NCF1C, GTF2IRD2B, NSUN5P2, SBDS, TMEM248, METTL27, CLDN4, LIMK1, BICDL3P, CLDN3, ABHD11, MIR4284, VPS37D, TMEM270, ELN, POM121, MLXIPL, BCL7B, TBL2, FZD9, BAZ1B, EIF4H, MIR590, LAT2,
RFC2, GTF2I, CCL26, RHBDD2, MIR4651, MIR3914-1, MIR3914-2, SNORA14A, CCL24, POR, TMEM120A, LOC493754, MDH2, GALNT17, STYXL1, STAG3L3, NCF1B, FDPSP2, GTF2IRD1P1, RABGEF1, LINC00174, YWHAEP1, ZNF680, ZNF107, LOC641746,
LINC01005, TRIM74, STAG3L1, TRIM73, FKBP6, NSUN5P1, STX1A, DNAJC30, DTX2, BUD23, SPDYE5, POM121C, CLIP2, KCTD7, SRRM3, ZNF138, HSPB1, YWHAG, SSC4D, ZNF727, ZNF117, ZNF273, ERV3-1, ZP3, LOC100287704,
ZNF679, CCT6A3P, PMS2P3, GTF2IRD1, TRIM50, GTF2IRD2P1, NSUN5, RBFOX3, SBDSP1, ASL, GUSB, VKORC1L1, ZNF735, ZNF736, ZNF733P, SNORA22, CCT6A2P, CRCP, POMZP3, INTS4P2, LOC441242, KIAA1549, ZC3HAV1L, ZNF92, ZC3HAV1,
PTP4A1, PHF3, CALN1, TMEM213, MIR548M, ATP6V0A4, SVOPL, MIR490, CLEC2L, KLRG2, FMC1, HIPK2, IFT56, WDR91, CYREN, TMEM140, SLC13A4, FAM180A, STMP1, AHCYL2, STRA8, NUP205, TPST1, TRIM24, FGL2,
TENT5D, CNOT4, TNPO3, TPI1P2, UPK3BL1, CHRM2, LOC349160, POLR2J2, LUC7L2, LOC100129148, FMC1-LUC7L2

Low copy number (282):
ITGA3, INVS, UTP25, SDHAP3, SLCO1B1, LAMTOR1, FOLR3, MIR3165, FAM86C1P, FOLR1, LOC100129216, INPPL1, PHOX2A, FOLR2, NMNAT2, SLC25A36, CLPB, LOC100133315, RNF121, IL18BP, NADSYN1, DHCR7, KRTAP5-7, KRTAP5-9, KRTAP5-8,
KRTAP5-11, KRTAP5-10, FLJ42102, CFHR4, SGSM1, DPYD, LOC400736, NUMA1, OR5AC2, OR5H1, OR5H14, OR5H15, LINC00879, OR5H2, OR5H6, OR5K4, OR5K1, GPR15, OR5K2, CLDND1, ST3GAL6-AS1, ST3GAL6, OR5K3, ANAPC15, LRTOMT,
TMC1, ZBTB11-AS1, IMPG2, PCNP, ARB2BP, TRMT10C, ZBTB11, RPL24, PDCL3P4, TOMM70, LNP1, CDC50CP, TBC1D23, TFG, PRAMEF14, PRAMEF9, PRAMEF15, CEP104, MIR3664, CEP97, RIOX2, GABRR3, CRYBG3, ARL6, STX19,
DHFR2, NSUN3, CPOX, ALK, RETNLB, SENP7, TMEM45A, NIT2, PKIB, LINC00636, NXPE3, LINC00635, BBX, CCDC54, FUT2, PROS1, NFKBIZ, ZPLD1, LOC152225, HHLA2, CIP2A, DZIP3, UBE2E1, UTRN, ADGRL3,
TRAT1, DCBLD2, MIR3921, MEGF10, IFT57, COL8A1, DEFB108B, LINC00882, ARL13B, CD47, PRSS55, LOC642846, MYH15, TMEM132B, ABI3BP, CBLB, ADGRG7, EPHA6, NUTM2A-AS1, ALCAM, FILIP1L, CMSS1, OPTN, PRPF18, ITGB1,
LOC283070, VEGFD, MIR4683, FZD8, MCM10, GJD4, MIR1265, ZEB1-AS1, PHYH, UCMA, BEND7, SEPHS1, MIR4480, SEC61A2, DHTKD1, NUDT5, PTCHD3P1, LYZL1, LINC00837, MTPAP, CREM, ARHGAP12, CUL2, LINC00838, KIF5B,
WAC-AS1, MASTL, ACBD5, LRRC37A6P, UPF2, HS3ST4, LYZL2, MAP3K8, BAMBI, JCAD, MIR4273, RAB18, RSU1, ACTRT1, YME1L1, ODAD2, WAC, CCDC7, SHANK2, CDC123, CALML5, LINC00710, SFTA1P, UCN3, CELF2-AS2,
CALML3, TUBAL3, NET1, CIMAP1B, PARG, ATG10, EPC1, PRKCQ-AS1, PRKCQ, MKX, CCNY, PTCHD3, PROSER2-AS1, ECHDC3, ANKRD16, IL15RA, MIR604, MIR938, ZEB1, SLC25A33, AKR1C8, FAM238B, FAM238A, ANKRD26, NRP1,
MDGA2, PDSS1, ITIH2, KIN, ATP5F1C, PROSER2, FBH1, GPR158-AS1, COMMD3, LOC100499489, SPAG6, EBLN1, LOC100130992, COMMD3-BMI1, BMI1, FAM86B2, USP6NL, GDI2, TASOR2, MIR3155B, MIR3155A, AKR1C1, C10orf67, PTF1A, OTUD1,
THNSL1, ITIH5, LOC399715, GATA3-AS1, TAF3, DNAJC1, RBM17, AKR1C2, APBB1IP, GAD2, LINC00705, MANCR, PITRM1-AS1, ENKUR, TMPRSS11E, SFMBT2, TTTY22, GATA3, MYO3A, MIR603, CCDC3, AKR1E2, MSRB2, AKR1C4, ABI1,
PRTFDC1, PITRM1, IL2RA, KLF6, LINC00700, ARHGAP21, LINC00707, CARMIL1, MIR5699, DIP2C-AS1, AKR1C6P, PFKP, ADARB2-AS1, LINC00200, IDI1, IDI2-AS1, IDI2, GTPBP4, LARP4B, AKR1C3, CYP2A6, TBC1D3B, ZMYND11, ARMC3, OR4C11,
LOC100506990, ZNF717, SLC25A21, NPAS3, WDR37, LILRA3, CELF2

Set: NMCG1
